Organism: Homo sapiens
Source: Harmonizome dataset GO Biological Process Annotations 2023
Set type: biological process
Association: gene-biological process associations from curated gene annotations
Measurement: association by literature curation

Genes (15):
IDUA FUCA1 GNS CHI3L2 HYAL4 SGSH OVGP1 IDS CHIA CHI3L1 GUSB CTBS CHIT1 HYAL2 HYAL1

Gene set: aminoglycan catabolic process
The chemical reactions and pathways resulting in the breakdown of aminoglycans, any polymer containing amino groups that consists of more than about 10 monosaccharide residues joined to each other by glycosidic linkages. (Gene Ontology, GO_0006026)
Link: http://amigo.geneontology.org/amigo/term/GO_0006026
